GO term: volume-sensitive anion channel activity
Species: Bos taurus
Database: Gene Ontology annotations
Description: Enables the transmembrane transfer of a monoatomic anion by a volume-sensitive channel. A volume-sensitive channel is a channel that responds to changes in the volume of a cell.
Identifier: GO:0005225
Parent terms: is a monoatomic anion channel activity
Child terms with annotated genes: volume-sensitive chloride channel activity (3)
Aspect: molecular function
Evidence codes: IBA biological aspect of ancestor; IEA electronic annotation; ISS sequence or structural similarity

Genes annotated directly (4):
- LRRC8A (leucine rich repeat containing 8 VRAC subunit A): enables, IEA
- LRRC8B (leucine rich repeat containing 8 VRAC subunit B): enables, IBA
- LRRC8C (leucine rich repeat containing 8 VRAC subunit C): contributes to, ISS; IEA | enables, ISS; IBA; IEA
- LRRC8E (leucine rich repeat containing 8 VRAC subunit E): enables, IBA

Further genes annotated to more specific terms (3):
CLCN3, TTYH1, TTYH3
